Organism: Homo sapiens
Source: GTRD 20.06 (part 4 of 6)
Method: at least one ChIP-seq meta-cluster of the factor in the promoter, -1000 to +100 bp from the transcription start site

Bound genes, continued:
ENSG00000228721 ENSG00000228144 ENSG00000185390 IGFL1 ENSG00000230990 ATP13A3 RPL7P44 CFAP36 PRMT5 TUBB8P3 BRD8 TBC1D9B AP000894.3 TMEM161B CTNND1 SNTN XIAPP1 ENSG00000253677 MICAL3 ENSG00000214190 NOL10 FLYWCH1 HBQ1 MAP3K7 BSDC1
LOC105375759 ENSG00000229032 KCNIP1-AS1 KCNC4 LINC01499 PRRC2A WSB1 AC136475.5 FLII CTAGE11P ITM2B ENSG00000255734 SEC23IP ENSG00000232894 ZNF865 AC005609.2 LTO1 LRIG2 AC024941.1 SHFL CP ENSG00000270317 MIR141 ENSG00000170919 ENSG00000233943
RN7SL860P IL16 KCNS2 AC004233.1 OR9G4 MATR3 HMG20A OR7E47P GREB1 DNMBP ENSG00000283679 RN7SL169P CAMK1 ENSG00000228550 IL1RN LINC01483 FBXO45 ENSG00000258368 AGPAT4 AC004494.1 PUDPP3 MYO15B ENSG00000235438 ENSG00000264659 ENSG00000264404
ENSG00000272135 AL357127.1 ENSG00000259337 LRP11 ASPSCR1 ENOPH1 LOC105369736 AC015853.2 ENSG00000257847 ENSG00000250726 OVOS2P CNN2P12 LINC01905 IFT52 ENSG00000249266 TPRKBP1 KLRC1 ENSG00000231622 ENSG00000214264 RN7SL156P ENSG00000229107 GPHN ENSG00000278944 CASP1 DIP2A
RPL35AP14 AC022364.1 ENSG00000280221 TMEM183AP5 VPS39 FAP SMOX BCKDK ENSG00000229217 MRFAP1 ENSG00000227160 ACVRL1 SLC26A11 ENSG00000261333 MUC16 OR10AD1 CBR3-AS1 C1QTNF2 CHPT1 MIEF1 PABIR2 RARA-AS1 QTMAN GPR35 ENSG00000235616
ENSG00000277967 MRTFB WTAP RBBP7 KRT33B FASTKD2 ENSG00000274541 TRIM7 HHLA1 SCARA5 ENSG00000216621 SDAD1-AS1 ENSG00000243930 CENPW IMPDH2 EMILIN1 LYST EGFLAM GRP ENSG00000279444 ENSG00000228626 SLC17A8 ATP6V1H MIR5191 RBM19
AP001880.2 MRPS16 AP005131.2 ENSG00000280144 LAMB4 PRR18 NLRX1 FREM2 ENSG00000275942 FAM53A LOC105370600 PDSS1 RPL18AP13 LZTR1 PRMT5-DT RNU6-432P AC126323.6 RPS29P28 ENSG00000228848 ENSG00000255085 KRT79 ULK2 MIR4274 MTHFD2L CRIPT
PRUNE2 CYCSP23 ENSG00000259461 SLC1A6 LETR1 ST7-AS2 SYNPO ENSG00000241073 NEFMP1 LINC01327 ENSG00000259867 ENSG00000249245 ENSG00000220635 ZIM2 ANXA2 TRAV9-1 PNLDC1 RAD52 RDH13 KRTAP5-AS1 AC093520.1 RAF1 RMP64 PNPLA6 ENSG00000258503
SLC1A3-AS1 AC026124.1 LINC02722 TIAM1-AS1 NXPE1 RANBP1 AC006460.1 TBK1 RPS27AP9 SGO1 ENSG00000215840 ENSG00000227072 OR4C9P HSBP1 HLA-DMA CORO1C CSMD2 SPRR3 RPL4P6 SNORA84 RNU6-1091P RPL10P11 ENSG00000270512 RBM39 CHIAP2
MYOF KIF1B ZNF227 YAE1-DT ENSG00000280852 SPTB DRICH1 TYK2 RNU6-559P DIS3L2 ZDHHC7 ENSG00000231762 ZNF480 PRPF40B NBN ENSG00000248693 LINC02275 RNF213 AC092669.1 ENSG00000232230 TMEM220-AS1 LOC124901409 AL358472.4 IGHD2-15 RAD54B
ENSG00000237758 AC024614.4 PATL1 KRT8P31 ENSG00000260308 OR7E24 AC022167.2 ENSG00000228225 OR4C14P ENSG00000275310 CPNE8 MEGF8 HSPA12A RCAN1 ZSCAN25 RN7SL52P NAGK LRP6 RNU6-256P PNLIPRP2 AC079801.1 SFTPC C1S ENSG00000237947 HIF3A
RN7SL204P MIR5682 INSL3 ENSG00000265946 AL136131.2 H3C8 ENSG00000237499 OR2T1 ENSG00000166007 SHC1 RAD23BP1 ENSG00000278144 KDM5A H3P30 CYP4B1 AC096543.1 RPL23AP12 LOC124902847 RAB11FIP5 RNU7-41P DHX30 THRAP3P1 BOLA2P3 MORC3 ENSG00000253894
RNU6-293P RMC1 ENSG00000226703 GLYATL1P1 ENSG00000230823 AC005901.1 GRK6 ENSG00000214269 ESPNL GBA1 PRSS37 PIPOX AP001893.3 AL353152.1 AC245014.3 PPP5C FREM1 LOC105370586 CYSLTR2 KRTAP1-4 ENSG00000278050 OTOGL AL592494.1 CYB561 LGMN
H3P31 NSUN3 LOC100130548 KRTAP19-3 TRIML2 WAC ABCA17P CIROZ SNORA72 AC098614.1 RPL5P17 LOC105372146 ENSG00000230323 Z82249.1 ENSG00000216624 LCT-AS1 CYCSP3 ENSG00000262333 P2RX2 ENSG00000186369 PCM1 PRR11 RN7SKP286 OR4C6 LOC100887080
ENSG00000254265 HSD17B7P2 ENSG00000234551 BNIP1 METRN CS OXR1 OTUD6B SLCO5A1 LOC100128770 ENSG00000226036 AC023347.1 AP000547.3 GNB5 DNAJB6P8 SC5D ENSG00000233349 ULK3 SSUH2 NDUFB8P1 RNF217 PARP4 SNORA49 ENSG00000250243 CEPT1
ENSG00000218350 CMIP VWFP1 RNU6-876P ZNF704 AC010145.1 ENSG00000250293 AC023669.1 ENSG00000259370 AC087664.1 ENSG00000254644 PRDM1 MYO1F BMAL2 ENSG00000225670 NTRK3 LOC400026 NOP35P1 ENSG00000279988 LOC124906209 ENSG00000226435 MIRLET7E KCNMB3 AL358394.1 KRTAP9-10P
ZBTB20-AS4 PHACTR1 HARS2 GSTO3P ENSG00000214045 ENSG00000223965 FGF20 AC090116.1 IGLV11-55 LOC107984851 ZNF479 LLGL2 REEP2 AC116903.1 LTBP2 ITPR1 KAT7 GALNT9 NETO1 QTGAL TRBV16 ZNF485 ENSG00000231529 RPL37AP3 AC008735.1
ACSS2 RNU1-114P ENSG00000251455 AC126177.3 PLXND1 AC106744.1 ENSG00000274551 CFAP100 KC6 ENSG00000256986 PIWIL1 GABRG3 AOC4P ENSG00000266296 RADIL LOC100420746 STEAP4 ENSG00000233377 ANKRD42-DT PPEF2 AC026368.1 ENSG00000279343 RPL13AP2 SLCO6A1 GARIN1B
RPS2P3 BTBD1 RPL31P22 DNA2 ADAD2 ENSG00000250642 DEFB122 TEKT1 AL133387.1 AC079070.1 LINC01194 ST6GALNAC1 INPP5B LOC100128293 OR2U2P ENSG00000225803 ST13P15 TTK RN7SL791P RNA5SP278 ALDH1L2 RFX8 KCNH6 AC211476.2 SETD5
HOXD3 AC023034.1 TBC1D5 ENSG00000265798 PDGFD RPL21P36 LOC100131553 ENSG00000218834 AL603832.1 AC090377.1 RPL24P6 SNRPBP1 ST6GALNAC4 ENSG00000232057 DEFA11P AC006967.3 FTMT FAM228A RNU6-1200P PDLIM1P3 IFITM2 ENSG00000228600 ENSG00000229976 ENSG00000252787 KRT39
ENSG00000270874 GAPDHP54 Z98941.1 MED15 AC091271.1 ENSG00000254594 KATNAL2 DHX29 MAU2 ST13P20 NT5C3A NIFKP2 LINC02024 DEFB130C ENSG00000240535 GTF2IRD1 CCNE1 AL445430.2 FLNB-AS1 ENSG00000251204 ANKHD1 PRDM9 EIF3FP2 RBM48 PCMTD1
ENSG00000235297 DEDD RAG2 ENSG00000249017 ZNF639 BNIP3P44 PIK3CB SPDYC UNC93B1 SORT1 ENSG00000260326 CLUHP3 ENSG00000235756 BALR6 IQGAP1 CDCA5 NRG2 RNU6-541P PRCP SCIN ENSG00000235182 ENSG00000213386 HMGB1P46 ASNSP1 SKAP2
AL450990.1 DAB2 MYO1E ENSG00000273062 ASB17 LOC124903639 ENSG00000276965 ENSG00000241411 SYNPO2 LILRA5 SYCP2L AC023300.1 KLF17P2 ENSG00000278875 ENSG00000280130 MYO7A TMEM127 ENSG00000279250 LARP7P2 ENSG00000259609 RPL21P56 TTC6 ENSG00000217878 CD34 MT-TT
MYEF2 HPSE2 RN7SL680P RTF2 ENSG00000227838 ENSG00000227832 GDF11 PDIA6 CD101 MTND5P6 ENSG00000233058 LINC00665 ENSG00000254853 MIR4465 PRSS16 SEZ6L2 EGFL8 ENSG00000204188 AC107021.1 LINC01474 RN7SL482P ENSG00000237642 MIR3686 ENSG00000250319 CDK5RAP2
SNORD116-20 TM4SF1 MRM3P1 AC064801.1 CCS MIR518F LARP7 RGMB IER3IP1 KALRN TRMT5 STMN2 MTND4P4 HYMAI ENSG00000258964 SIX1 SENP2 MTTP LINC01011 TBCC ENSG00000251105 ENO1-AS1 FAN1 ATP11A SKIC3
TMEM65 AC022164.1 CNOT10 SMPD4 ATP8A1 ENSG00000188828 BEND3P2 RN7SL808P ERP27 KRT4 RHBDF2 LOC100421842 ENSG00000213697 CYB5R5 RNU6-249P AC010913.1 ENSG00000253997 HOXC12 ENSG00000176243 LOC401957 LOC100419654 ENSG00000258934 AL512380.1 NPSR1-AS1 IGHJ5
FGFR1OP2 AL500522.1 RBMXL1 LOC102723944 LOC121725015 UACA MBD4 AL162391.1 MIR6744 DBNDD1 ENSG00000279044 DTX1 CLEC9A AL031768.1 MICAL2 LIF USP32P1 ENSG00000258690 ENSG00000235088 SYCE1 AL023581.2 ENSG00000183055 AL136090.1 TIMM50 RNU6-883P
GABRA2 IKZF1 MAS1L MIR1270 LINC01287 MTHFD2 ENSG00000187172 URAD ENSG00000270705 LINC00301 RIC8B SLC19A4P MIR608 ZNF793 WIPF1 AC009318.2 ENSG00000237130 ENSG00000223595 CX3CR1 SLAIN2 MYO5A RNU6-810P ENSG00000244245 STRADA ENSG00000249489
TWF1 RNU6ATAC42P COL18A1 EIF4B CAB39P1 SLC25A18P1 ZNF766 C1QTNF7-AS1 IBSP ENSG00000235818 RIMKLA TMEM248 PPP4R3B SLC9B1P2 ENSG00000228054 H3P15 XXYLT1-AS1 AP000356.1 MT-TG XAGE3 ENSG00000263405 ENSG00000237383 AKAIN1 AC233702.9 LINC02282
AC100775.1 EREG ADGRL1 ENSG00000267745 C9 SENP6 UQCRC2 AC040174.1 RFC1 ENSG00000249271 EML5 MTCO1P28 ZDHHC17 MAP3K7CL OR7E121P ACSF3 DHX38 TMEM101 PHTF2 GABRP VN1R35P ENSG00000248861 ENSG00000132204 ZIM2-AS1 UBA6
TMEM54 TRBV23OR9-2 MRPS24 LCK TBCA RIIAD1 BTN2A1 RNU6-605P ENSG00000255288 BTNL9 ENSG00000278987 SSR3 ENSG00000274491 ATP1A3 GDF1 ENSG00000235058 FAM242A RPSAP18 UVRAG AL606519.1 SYTL2 AL109914.1 BCR LINC02476 PIP5K1C
HNRNPA1P42 ENSG00000237118 RAB3C ENSG00000270578 ZFHX4 RNA5SP328 PYY AIM2 ENSG00000225392 AC011491.2 TMLHE CTAGE13P MYCBP ENSG00000253047 ACP7 AC093668.2 GGTA2P CTDSPL2 ENSG00000230614 RNPC3 CFAP20DC ENSG00000229560 AMER2 WDR12 PANK3
RNU6-799P AVIL ST6GALNAC5 CCR7 CRADD AC009242.1 CRNKL1 CYP4F3 POP4 RPL6P21 SNORD89 YAE1 TKFC MIR3611 ENSG00000280422 RNU6-750P ENSG00000266707 ENSG00000224431 AP002893.1 CFAP45 GAPDHP50 ENSG00000232815 MAGED2 TTC19 ENSG00000251424
SART3 PTGFR LOC105377858 MLN EFHC1 Z97205.2 CTTNBP2 KREMEN1 RN7SKP273 ENSG00000213606 GPRC5A RNA5SP365 SMUG1 ENSG00000145075 CLGN SLC6A13 ATP2A3 ZDHHC6 RNASEH2B NFATC4 UFL1 KRT18P44 STPG1 BIRC6 SNHG35
PLEKHO1 ENSG00000255551 MTFR1 HHIP LOC101930276 AP003718.1 NACA2 ENSG00000236692 TAF1C S100A15A GULP1 TRMU DGKZ HDAC6 MEIKIN OPA1 ENSG00000265041 RNU1-141P FAM171B ENSG00000238188 GLMN ENSG00000217314 ENSG00000283052 ENSG00000233847 RNF227
UGT1A11P AL049569.1 LHX4 PAIP1 MIGA2 LY6S-AS1 DONSON KIAA1191P2 ZNF16 ATOSA ENSG00000225238 ENSG00000231593 NRIP3 LRRC7-AS1 MTND4LP14 DZIP1 SF3A3 AC005856.1 ATP6V0A2 KLK6 NFXL1 LOC107985792 TBC1D2B RRN3 ZNF311
MIMT1 TLX2 PPTC7 CDC37L1 TADA2B MIR5089 AC002064.2 MPP4 AC022395.1 RNU2-49P AC124290.2 DNAAF9 RUNDC3B ENSG00000225112 SIAE EHD1 MIR548A1 ENSG00000249514 AGBL4 ENSG00000262271 EIF3M ATP5F1BP1 ENSG00000238058 SQOR VARS2
PBXIP1 PANDAR ADCYAP1R1 LINC01944 PKD1L1-AS1 PARP8 ENSG00000215296 ENSG00000235286 ENSG00000230046 LCE1B ENSG00000283108 FOXP2 CLK1 LOC100420466 ENSG00000213046 ENSG00000230097 ENSG00000235929 AEBP2 ENSG00000230284 TRGV7 CDK9 ZFP57 IGKV1-8 ACKR1 LOC100131041
SNORD24 ENSG00000197912 LINC01152 UBE2QL1 AC254629.1 MANEA-DT RPL21P11 ENSG00000258828 ENSG00000278736 KRTAP5-9 LINC01890 WDR17 ENSG00000230886 TNS3 FHOD3 NOPCHAP1 TFPI2 AC110285.4 ENSG00000224155 THAP4 OR6Q1 AC245519.2 FAM89B ENSG00000162840 ENSG00000277583
DNER ENSG00000251284 LOC100287355 TARBP1 YWHAZ ENSG00000106540 IGHV3-48 ENSG00000234518 ENSG00000280110 FAM99B RPL39P28 CEP63 SAMSN1 GTF3AP2 MIR4668 AF279873.3 LOC105370777 NMU NAPSA THOC1 ENSG00000267384 MAPKAPK5 ENSG00000229442 STAT6 AC026785.3
AC084876.1 CROCC ENSG00000273030 GTF2A1L SDCBP VN1R66P MAP1LC3B2 ENSG00000270799 AC040934.1 ENSG00000217067 AC067945.2 ENSG00000226804 RNU6-606P ENSG00000278911 MIDEAS INKA2-AS1 LINC01445 CLEC1A WDR91 TMEM14EP CCDC77 ENSG00000233189 COL4A1 GTSF1L PSMF1
LINC00624 SLC26A7 ZNF665 CALCOCO1 ENSG00000244062 SDR39U1 ACOX2 AC010320.3 RORA-AS1 EP300 ENSG00000250973 RB1CC1 ENSG00000249920 C8orf34 GTPBP1 PIK3CA ENSG00000227307 AC091152.2 P2RX3 ITIH4 NMRAL1 RP1 ANXA10 RBP4 ENSG00000224063
DYNLT2B PRR5 BCKDHA ZNF225 CYTIP FAM217A ENSG00000253723 TSSC2 AC023421.2 MTBP MIR5683 RNU6ATAC24P ENSG00000261804 SH3D19 ENSG00000262879 LINC02028 RNA5SP416 ENSG00000214161 ENSG00000242136 RNU6-210P SAMD4B RN7SL598P ENSG00000243085 OR4K3 TSPY14P
ASGR2 ZBTB26 ENSG00000248423 ENSG00000266648 POGLUT1 MIR3923 AC068205.1 CHRM1-AS1 ENSG00000273844 VAV3 RPL5P30 A2ML1 MAN2A2 AC099509.2 LINC00466 MYO1G ADCY5 PHF3 ENSG00000240002 ICMT-DT RPL22P20 POLR3D ENSG00000267360 PRAG1 ENSG00000220370
ZDHHC5 SPP1 LRRC71 EIF2A AC007881.3 SH3PXD2A ZNF778 GPBAR1 LINC00698 AC100778.2 ENSG00000273352 RN7SL216P CLCN7 ENSG00000226981 CRYGEP RNA5SP244 KMO ENSG00000266048 FRMD4B CACNA1D HTT CHRNA7 ENSG00000233028 THAP12P3 ENSG00000239809
TRCG1P ENSG00000266820 KBTBD8 LINC02328 MIR548F5 RN7SL83P ENSG00000234819 ENSG00000249936 ENSG00000279869 ENSG00000182912 MESTP3 MLPH PRAC2 LINC01419 ENSG00000233333 PAFAH1B1 B3GALNT2 CTSK LINC01609 AL365258.1 RABGAP1L RNU1-55P SLC6A4 C1orf122 LRRC4C
SNRNP48 ALDH1L1 KEL SHC3 TBCEL ENSG00000197943 KLHL7 TMEM192 ELP1 ENSG00000264000 AC011939.2 AC005832.1 PXDNL CABP4 LOC124905065 GRIN2B LINC02323 ENSG00000226324 AC015908.2 EDRF1-AS1 ENSG00000231802 ENSG00000233143 ATXN7L2 USP20 ENSG00000215317
FANCF SPATA2P1 PLEKHM3 ENSG00000260082 P4HB ENSG00000265818 TOP3B ENSG00000275592 ENSG00000203825 ALDH1L1-AS2 GABRB3 FRMD4A HTR7P1 ENSG00000218363 DIO2 RNU7-103P LINC01692 SYF2P2 TCF7L2 HOXB5 AC093424.1 MT-RNR2 ENSG00000249741 LOC105376944 TRAV25
ENSG00000230450 AGAP3 ENSG00000242908 ENSG00000226314 FSTL5-AS1 SLC2A1 ENSG00000251571 UNC45A RNU6-1176P LINC01653 BCL2L10 ENSG00000253213 RABGGTB LOC105374769 AC068790.4 SPATA24 AC144831.1 WDR11-DT OR5D17P MGAT1 WDTC1 AC009478.1 EML1 RN7SKP266 RNU6-242P
BCAT1 ENSG00000257803 ENSG00000259099 LINC01559 INTS13 ENSG00000280405 SARS1 ENSG00000265126 ENSG00000213087 AC004775.1 LOC100422225 PDE9A LINC02791 RAB33B AC005618.2 AP000808.1 LOC100130177 SNORD114-15 PTPN5 DDX4 FAM149B1 CD226 KCNE1 PEPD SLC37A4
PARAIL AL359636.2 NOP56 IQCJ PAX2 ENSG00000234060 AFG3L1P INCENP AC104472.1 CAD RPL26P12 MPPED2 TGFA IL12RB2 ENSG00000228958 AC107463.1 IGHVII-15-1 AP006248.4 RNU7-125P ENSG00000267696 PSG6 ENSG00000258675 TRGV4 MYL12-AS1 ENSG00000279209
LOC124904687 OVCH2 FARS2-AS2 TRCR1 ENSG00000243925 PGM5P2 SNRPD3 VWA5A MST1L PSMC3P1 ENSG00000230682 TRPC7 LINC01815 PRKACB IGLVI-70 PHACTR2 ATP5PDP1 ZNF177 RNF217-AS1 LMTK3 INPP5D SSPN-AS1 NDUFB4P1 SPMIP6 ADAM20P3
ENSG00000251630 OR9Q2 DNAJC19P4 ENSG00000229389 LINC03121 BFSP2-AS1 ENSG00000176043 CNTNAP1 ENSG00000274167 AC089999.1 ENSG00000231454 STAT3 RNU6-31P ODAM AC110285.6 OR5P4P SNORD115-36 HK3 RNU6-403P FLYWCH1-AS1 LOC124900242 AC025165.5 FCRLA ZNF730 ENSG00000255000
ENSG00000226016 ENSG00000235746 CCR5 NOLC1 INTS6 ENSG00000216523 ENSG00000272617 OR11L1 FAM120A CYP4A22 SEPTIN7P15 ADAM6 ENSG00000249844 KRT18P34 LINC00562 AC018766.1 MT-ATP8 ENSG00000221042 DNM1P33 LSP1P4 PSMB4 ENSG00000270248 PIGR RNA5SP401 ENSG00000276556
ENSG00000279901 RNA5SP174 DNTT ENSG00000260012 ENSG00000279455 GARIN3P1 CPS1 SLC9B1 SDCBP2 RNU6-182P PHF19 MAP3K19 ENSG00000248867 ENSG00000219391 SYT14 MCRIP2 PIEZO2 COBLL1 PRR4 PLEK ENSG00000254150 ENSG00000256594 RN7SL630P OR52B6 MTRR
FAM153CP ATL1 LCE3A LOC391768 LINC00682 IGF1R ENSG00000238138 AL157400.1 AC010422.2 RPL5P13 ENSG00000250711 AC124312.5 RAB27B MS4A15 RNU6-126P TRIM37 ATF5 LINC02541 FAM114A2 IRX5 CANX ENSG00000241825 PRRX1 STK33 ENSG00000254151
TUT4 ENSG00000276637 PAFAH2 ENSG00000238008 SLC7A8 RPSAP51 OAT SAR1B AC022762.2 RPL9P30 ARHGAP29 AC092810.3 ENSG00000229161 RPL31P55 TMEM212 LINC01206 GABRB2 MYF5 BMPR1B AC011474.3 RNA5SP27 ENSG00000224187 OR2G6 AL049646.1 SUN1
GRK5 RNU1-151P NUDT19P5 RNU6-270P LOC100288123 ENSG00000227028 ENSG00000242756 LINC01718 AC116609.2 LGALS3BP MFAP5 CHODL ANAPC15 AF186192.3 AC087289.1 BNIP3P38 ZDHHC11 OR8H2 ENSG00000254555 RNU6-1079P WDFY3 IGLV3-10 SAMMSON ATG5 ENSG00000205622
SNORA40 MT-TS2 OR7E18P ENSG00000253993 LOC100420803 ENSG00000232242 ENSG00000250339 ENSG00000272508 PRKD2 SPRR1A AC007731.3 CIR1P1 PFDN1P2 TSR1 ENSG00000277852 PGAP2 ARID3A DPPA2 ATP9B BRD3 AC012363.1 EEF1A1P16 RPL10P8 BBS4 AC012038.1
LYZL2 ENSG00000268361 CAMK4 H2AC9P AC092436.3 AK4 AC093072.1 ENSG00000253552 TRIM4 EFCAB3 SERPINC1 RN7SL570P MTCO1P23 AL355922.3 ENSG00000204434 ENSG00000279824 EIF4A2P3 AC010745.2 DOCK8 TEDDM1 RPS11P2 ENSG00000227738 ENSG00000248528 EED LOC124900609
ENSG00000199420 ENSG00000229046 ENSG00000249942 CAP2P1 RPL7P50 ENSG00000257331 DHX36 NCAPD3 PROSER1 AP001619.2 VN1R90P ENSG00000229162 AC108727.1 SLC38A6 PTPN9 PARP6 ENSG00000230227 ENSG00000278333 ENSG00000234189 USP54 SEC24D U2SURP CTSH NYNRIN PARD6G-AS1
ENSG00000237990 C8orf34-AS1 OR4D5 DDX20P1 MIR4457 ENSG00000267713 CALB2 LAP3P1 ENSG00000254732 ENSG00000248571 MARCHF10 C5orf52 CLEC2A LRRC7 ENSG00000213159 ENSG00000235559 MIRLET7C OR5BN1P ENSG00000265614 GEMIN6 OR8D2 AC008125.1 LOC124900318 MYH16 ENSG00000217805
CCNYL6 MTND5P20 ITFG1 GRK2 EME2 JPT2 EMX2OS ENSG00000200198 ADAMTSL3 MIR30A KIAA0319L TRIQK ZNF670-ZNF695 ENSG00000276690 ENSG00000226068 SMAD9 OR10D5P ENSG00000235513 ENSG00000231310 ENSG00000227491 FAF1 FMR1 ENSG00000271253 ENSG00000228986 ENSG00000248113
ZAR1 KRTAP5-14P RN7SL221P ENSG00000227803 SEPSECS TRIM35 DOCK10 MRPS18A MDS2 ENSG00000216307 GPR78 COL5A1 CRYZL1 ASGR1 RIN2 PMPCB RACGAP1 ASS1P9 RNU6-1206P MINK1 TMEM209 ENSG00000213080 RNU6-166P COG6 ENSG00000234383
CFAP70 CD48 GET4 LINC02614 ENSG00000259560 LOC105379292 PRNT N4BP2L1 RALGPS2 AL157904.1 RPL7P11 ENSG00000256167 RXRB SRD5A2P1 C1GALT1C1L AC125494.1 THBS2 PRICKLE1 SLC11A1 ENSG00000235944 CD58 STAG3 MSANTD2P1 ENSG00000275801 ENSG00000253991
PCNX3 MTDHP4 ST8SIA1 ENSG00000257221 ENSG00000268407 LOC105369885 WDR73 PPAT SLC6A18 ENSG00000271278 STIM1 AC104036.1 SRSF4 ENSG00000257920 ENSG00000244193 ENSG00000229407 ENSG00000231027 PYY2 MIR7-3HG HOXB-AS1 PPP2R5A GSC2 BOLA3 C1QB IARS1
PPM1H RN7SKP235 TAAR6 UNC50 DCAF17 SACK1F MTCO3P10 LIN28B-AS1 CNKSR1 NRP2 CFAP221 DUSP22 CD5 GLYATL1P2 NKIRAS2 MIR6076 PTPRS NCAM2 ENSG00000279811 PRR12 HMBOX1 PRR20A MARVELD3 OSBPL10 LOC100130748
STRN4 ENSG00000258091 ENSG00000256211 AC092920.1 RPS6KA3 ENSG00000215349 NFIB-AS1 ZDHHC2 IGSF8 SPOPL ZCCHC10P1 ENSG00000230849 MLLT3 ENSG00000212769 ENSG00000237982 WSB2 NDUFA12 AMY2B FAM187A IKBKB ENSG00000259685 ENSG00000233708 RSAD1 TTLL9 AC008406.1
PPFIBP1 ENSG00000230612 ENSG00000217643 PAX6 ENSG00000257288 AL035701.1 ECSCR ENSG00000266227 RNA5SP227 BSN-DT AC018761.2 ENSG00000224795 UQCRBP3 LOC102724710 RNU2-65P OOEP-AS1 LIX1L-AS1 TRAJ60 ENSG00000253401 CD160 FAAH CSMD3 AC090164.2 NSG1 ZNF385D
NOM1 ATG4B ENSG00000283479 OR5B10P ENSG00000259231 RN7SKP72 ENSG00000279084 LINC02665 NIPAL2 MSANTD4 RALB PRSS53 PCDHB16 LINC01641 OCLN AHI1-DT TRIM64C SLC35G1 ENSG00000268731 ENSG00000228737 APCS OPN4 TRBC2 NDUFA9 GALK2
WWP1 ZPBP2 EDDM13 RNU7-56P AC021613.1 ANKRD22 CHDH AL354861.2 CASC3 ENSG00000241572 CAP1 ENSG00000268279 COL27A1 SLC7A1 TSC22D1 ENSG00000231470 MIR466 USP8 LOC124900457 VN1R53P LYRM1 ENSG00000268140 IL7R RPRML AL611929.1
PPP1R13B CPZ TMEM248P1 ENTPD7 ENSG00000244301 SIRPB2 SOFU1 LOC100128079 RNU7-54P ENSG00000255489 MIR320A FREM3 ENSG00000233099 ESM1 RBMS3-AS1 AL139123.1 ZNF566 ENSG00000271365 ERICH3-AS1 C2 ENSG00000242068 ENSG00000235390 STMN4 ENSG00000199640 ENSG00000272078
ECEL1P2 TRBV27 ANKRD33 RTKN2 ENSG00000279479 DIABLO BTG3 LOC392145 IRF3 COL8A1 PCSK6 LOC100131425 NR2C2 ENSG00000278482 ENSG00000232944 AP000915.2 ETV5-AS1 AC087235.2 AJAP1 MPZL2 TCP1P2 PCDH15 ENSG00000224144 MT-ND2 RNF150
SP140 AC015712.7 LINC01572 FRMD1 MSH6 TAF4 MRPL48 CASZ1 ZNF420 AC008743.1 ENSG00000274930 MKRN4P GRIK3 ENSG00000278913 PALM CPNE2 ENSG00000250587 ENSG00000234115 RPL31P32 PSMD12 CA5A ILF3 LMNTD1 MYADM NT5C1A
TTLL7-IT1 PABPC3 RPL7AP58 ENSG00000259864 WFDC2 ENSG00000178636 PTPDC1 OR14A16 FOXD3-AS1 LHX3 SRP14P2 ATP6V1G1P5 CLN3 ENSG00000186854 RNA5SP352 LINC01142 AC017053.1 TUBGCP6 LINC00861 MKRN1 SMYD3 ENSG00000265015 AC103876.1 RNU6-782P HBB
ENSG00000213866 CFAP97D1 RNA5SP291 ENSG00000248281 OR6C65 RASL10A MGST1 ENSG00000282978 SLC17A9 ENSG00000248751 LINC01305 SLC4A7 UTP23 RER1 OR10AF1P ENSG00000266397 ANKRD46 ENSG00000267604 ENSG00000270252 COX6CP5 OR11H5P PIK3R1 MIR3677 ENSG00000220483 GSAP
ENSG00000231723 TRBV21-1 ABHD16A RPL36AP1 C20orf204 ATXN10 RNA5-8SP2 ENSG00000280260 LOC101927702 PHACTR3 AL109954.1 RNU6-992P SLC24A1 ENSG00000273142 ENSG00000256151 ENSG00000229505 AK2 RNU6-1028P AFG3L2 CCDC197 ZNF486 AC113398.2 ATP5F1B DENND1A HSPB9
SNORD50B SMPD4P2 ZNF215 FOXH1 CD109 DCBLD1 SNORD43 ENSG00000272381 PFKFB3 ME2 RPS20P6 ALMS1 ENSG00000254601 TPMT ANTXR2 AC114781.2 COMMD5 PHF1 H2BC2P NLRP10 AL354977.2 RGS13 DST LINC01409 PLVAP
ENSG00000253666 DNAJB14 IGHV2-26 PLOD3 MSR1 CT83 NMNAT3 ENSG00000272660 LINC00487 RPS3AP34 OR13C3 SIMC1 KRT18P15 ENSG00000279379 OPN5 SLC26A6 TMEM81 HMGB1P5 ZNF529-AS1 OR5T1 TULP3 AASDHPPT RNU6-1337P ANLN IFNA1
ENSG00000238257 SUCLG2 ACMSD ENSG00000234169 LINC01603 RGS4 NAPEPLD WDR20 LAMC1-AS1 AP000894.4 KCNQ1OT1 LINC01498 OR3A4P KRT223P CNTNAP2-AS1 RNA5SP19 VMP1 TRBV7-7 ENSG00000239941 ENSG00000230338 KANK2 NPSR1 RN7SKP126 SERPINE3 RSF1
AC012313.9 ENSG00000227845 DNAJC19P2 AC024560.1 AC012368.1 DCAF8 RLIMP3 SPAM1 ULK1 P2RY6 HNRNPF AC024084.1 TTC39CP1 ENSG00000278948 LOC105370061 ZNF560 SMARCA5 RSAD2 INMT LOC100130268 UTRN MGRN1 TRIM3 SLC17A2 ACTR3
ENSG00000224553 KHDRBS3 HMX1 PSG11 PPP2R1B LOC105378933 RWDD4 RNA5SP382 MIR548V LOC124900448 SLC25A29 TTC23 NPC1 P3H2 POLR1F ENSG00000214975 MAP4K2 TBC1D10A DYNLL1 NOX4P1 DEFB121 GNL3 ENSG00000249876 CLIP1 MIR4661
MED15P6 AC093010.3 RPS24P4 OXER1 ENSG00000231100 SNORA12 KCNN1 ICAM3 MKRN3 GHRHR CSTP1 LINC00703 VPS13A-AS1 ENSG00000253535 ZDHHC24 LY6L SNORD37 STXBP3 TRAPPC10 CDKN2B-AS1 ENSG00000203761 ENSG00000283253 ENSG00000255122 AC016747.3 ENSG00000251107
CCDC198 ENSG00000258071 LINC00856 ENSG00000235901 SNHG17 ENSG00000205433 SBSPON ENSG00000261356 DNAJA1 ENSG00000270996 AC019197.1 AC005538.1 RPL26P4 NMT1 LINC00240 LOC100506474 LILRB4 RNF10 NTRAS AC108472.1 AL365204.2 CFAP299 AMD1P1 STK10 BBS1
LHFPL3-AS1 SLC20A2 EIF3LP3 DMTF1-AS1 GLCCI1 ENSG00000261471 ENSG00000178631 RNA5SP422 LINC03057 RASSF9 ENSG00000237874 TAF1D APPL2 CPB1 SCAMP4 ANKRD45 RN7SL378P DNTTIP2 MTND1P18 ENSG00000278388 ENSG00000251301 ENSG00000245970 CLIP4 CADM4 AC004917.1
COMT RPL13P5 SMIM31 AC012417.1 STAG1 ERI3 PLAU LRIT1 PTPRZ1 MPRIP UGGT1 AL035415.1 ATXN2-AS NAPSB LINC01950 ENSG00000236540 GMPSP1 S100A12 ENSG00000182625 RGS6 ENSG00000270443 TMC1 ENSG00000234695 AC025244.1 ENSG00000278428
XPO6 LINC01036 STAM ENSG00000253086 INPP5K SNAP91 SLC12A5-AS1 ENSG00000260174 ENSG00000213711 ENSG00000279812 CYP2C19 SPACA6 AC022929.2 ENSG00000259404 HBM ENSG00000177197 MIR601 ENSG00000254275 DAO DAB1 ENSG00000224807 LINC01256 TMEM63A ENSG00000238285 HNRNPKP2
ENSG00000259121 ENSG00000270764 LGALS9 NDUFAF7 CCNK GIPR AL161757.2 AL117328.2 EOLA2-DT ENSG00000224761 AC006946.3 RFX3 NMTRS-TGA3-1 TMEM229B EPB41 ENSG00000270966 RN7SL430P ACTG2 VEGFC SLC12A7 EPRS1 TOP1MT UBAP2 COMMD1 ENSG00000283619
LOC105372558 LINC01128 ENSG00000237567 ENSG00000232218 HLA-J TATDN2 NXF3 PIPSL SPTAN1 AC055764.2 LSM5 ENSG00000267280 AL050338.1 KLHL10 CCL20 GAS2 LINC00355 PLPP6 ENSG00000250332 NAP1L4 EML6 ZNF682 H3P1 RN7SL308P AC025280.1
AL589743.4 SBDS RBM22 DGKG SNTG2 LEMD2 NACA3P AL034546.1 ENSG00000229016 RNA5SP410 IMMTP1 CHD3 RABEP1 MIR373 CEACAMP1 PPIAP93 AL008726.1 DNAAF19 NENF SRSF3 Z98884.2 ARID1A MAPKAPK5-AS1 ENSG00000242267 CCDC92B
CHIAP1 KRTAP10-10 ENSG00000223813 HLCS-AS1 LOC100288241 LINC02360 CFTR RPL23AP28 ENSG00000228776 PLPPR1 RBMS1 CEACAM3 AC135178.2 SNORD115-21 ENSG00000213406 DRAM1 FLOT2 TIMM8A CHRNG ENSG00000235009 SLC9A4 AL133268.3 LYPD8 LINC01717 LINC01607
RNA5SP477 CDKN2A NEMF ENSG00000230104 SNORD108 RN7SL193P TNRC6C AC093849.1 MAPDA ENSG00000246095 C2orf69 ENSG00000256618 PPARGC1A NECAP1 ENSG00000276019 ENSG00000282834 LYRM7 RFC5 ANXA5 YAP1P1 ENSG00000237612 LOC284788 ENSG00000231150 ENSG00000250768 PLCH1
ENSG00000224344 NUF2 PPP2R2B AL132796.2 C1orf105 ENSG00000256209 LOC124904965 EIF2AK1P1 AHCY AC007216.2 ENSG00000230243 FXR1 COPG1 CDK5RAP3P1 CHST15 VPS41 ENSG00000228466 ENSG00000268267 ENSG00000237274 OR2T4 LOC105373888 BBX ARB2A ENSG00000226268 AL121583.1
IGHD2-2 ENSG00000260240 ZNF721 ENSG00000237797 LOC101929998 AC008050.1 STAC ST13P4 ENSG00000249334 MT-TH PPIAP41 ENSG00000232105 PRR29-AS1 KIAA1755 RN7SKP73 LYAR AC022893.1 SLMAP LCE2B RPL18P13 MIR30D LINC00604 RAB2B XKR4 SLC1A5
NOS1AP AL031714.1 NTNG1 RUBCN APOL2 ENSG00000228790 ST14 ENSG00000254412 LOC124904580 ENSG00000231169 RN7SL817P BNIP3P31 TULP1 ENSG00000231755 ZSWIM8 TCTN1 DENND2D E2F4 MT-CYB OCA2 ENSG00000283431 ENSG00000279638 ATAD3B AC091951.2 RASSF1-AS1
EMP2 IL4 AC073367.1 ENSG00000259094 ZEB1 AC062004.1 LINC01020 SCG5 LINC01235 ZMYND12 GRK1 AL137009.1 SEC63P2 SERPINB13 C5 SNAI3-AS1 AC004160.1 ENSG00000262651 LOC101930041 MMEL1 RN7SL288P LINC03050 LOC112267969 ENSG00000270987 FAHD2A
MIR200C ENSG00000224727 PRR15 VPS52 ENSG00000283214 WDR89 RPS2P35 DHRS12 AP001527.1 ENSG00000256803 MT-TF ENSG00000235738 AC079584.1 LOC102546299 GPC5 ENSG00000250016 GDNF AC016933.1 LINC02102 ADGRL2 ENSG00000283117 OPN1LW ENSG00000214369 RNU6-771P EPS15L1
BTBD10 RAPGEF4 ENSG00000283123 TPTE2P7 ENSG00000257884 RPL7AP52 OR1C1 IGHV3-32 OR4H12P AHCYL1 SEC22B ZFYVE21 UBE3A ENSG00000227247 AL512310.2 ADAM30 AP2B1 SNTG1 SLC35G5 FANCL COX8CP1 HSPD1P5 STIL TMEM131L OR10V1
AC006065.3 ZMYND10 IFT140 AC027514.1 ENSG00000266251 AKTIP NOS2P3 ENSG00000231480 VGF ATP1A1-AS1 ENSG00000223650 SFXN5 ZKSCAN7P1 ENSG00000205579 ENSG00000261727 POC5 DNAJC7 AKR1C8 ENSG00000237525 INPP4A ENSG00000248696 ARNT2 EPHA5-AS1 CDK8 ARSG
ENSG00000249330 RAD51AP1 ENSG00000234569 MAP3K4 ARL6 MARVELD1 AC093334.1 PALMD EID3 RN7SL296P RAB6C-AS1 AL135786.2 CCDC150 TMEM67 ENSG00000271362 FBLN2 MIR3942 MKNK1 TRIM27 RN7SKP6 ENSG00000268839 ARMH4 RNA5SP338 IGSF22 LONRF2
ENSG00000256748 DOCK7 PHKG1 ENSG00000241723 RPLP2P1 ENSG00000271157 TBC1D12 PDCD1 RNA5SP287 IPO8P1 MEIOC ZBTB20 BNIP3P19 CGREF1 ZBTB35 ENSG00000274235 ENSG00000251250 PRR29 PPP4R4 MTHFD1L CAMKMT TMEM126A CYP4F36P TEX14 ENSG00000263505

Factor: LMNA (lamin A/C)
